# Map4

Organism: Mus musculus
Source: miEAA, miRTarBase mature

microRNAs (6):
- mmu-miR-1192
- mmu-miR-17-5p
- mmu-miR-328-3p
- mmu-miR-495-3p
- mmu-miR-5110
- mmu-miR-541-5p
